Organism: Homo sapiens
Source: miEAA, GO Annotations indirect mature

microRNAs (1):
- hsa-miR-142-3p

microRNA set: positive regulation of corticotropin secretion (GO:0051461)
